# exon-exon junction subcomplex mago-y14

Organism: Caenorhabditis elegans
Source: Gene Ontology annotations
Aspect: cellular component
Evidence codes: IBA biological aspect of ancestor

Component of the core exon-exon-junction complex (EJC). Fairly conserved in eukaryotes; in Drosophila, consists of the Mago and Y14 (tsunagi) gene products. Important for coupling nuclear and cytoplasmic events in gene expression. Inhibits the ATPase activity of eIF4AIII (Q9VHS8) to ensure a stable association of the EJC core with the mRNA.

Genes annotated directly (1):
- mag-1 (Protein mago nashi homolog): part of, IBA

Identifier: GO:1990501
Synonyms: exon junction subcomplex MAGOH-Y14; MGN-RBM8A complex
Parent terms: is a exon-exon junction complex; is a ATPase inhibitor complex
